Gene list: Atrophic Retina
Species: Homo sapiens
Database: Harmonizome dataset DisGeNET Gene-Disease Associations
Link: https://www.disgenet.org/browser/0/1/0/C0521694
Set type: disease
Association: gene-disease associations curated from genetic association studies
Measurement: genetic association by data aggregation from genome-wide association and other genetic association studies

Genes (23):
ABCA4, ARSG, CEP78, CFAP418, CTSD, CYP4V2, FKRP, FKTN, HGSNAT, KDR, LAMA1, LARGE1, OPA1, PLXNA2, POMGNT1, POMT1, POMT2, REEP6, RPE, RS1, SLC7A14, STUB1, VEGFA
